Organism: Homo sapiens
Source: Enrichr library GTEx Tissues V8 2023
Set type: genes expressed above or below average in a tissue or tissue sample
Resource: https://gtexportal.org/home/

Up-regulated or higher (100):
IL1R2, GPSM3, C16orf54, LILRA1, RGS19, NCF2, ARHGDIB, C1orf162, ARL11, S1PR4, CPPED1, CD300LF, CEACAM3, PRAM1, AQP9, TLR5, ITGAM, TYROBP, NCF4, P2RY13, PPM1M, COTL1, PILRA, TLR8, PSTPIP1,
AGTRAP, LILRA2, NLRC4, ICAM3, EFHD2, GPR141, MSRB1, S100A9, SIGLEC5, ITGB2, VNN1, LRRC25, S100A12, OSCAR, RASGRP4, SIGLEC10, NFE2, FRAT1, EVI2B, LILRA6, CD53, NCF1, FPR1, TIPE2, CSF3R,
CKLF, HCK, CLEC12A, PLBD1, ALPL, VNN2, IGSF6, CLEC4A, STXBP2, LILRA5, PTAFR, TBXAS1, VSTM1, LAPTM5, CEACAM4, LST1, GLIPR2, MYD88, SELPLG, SIGLEC9, MCEMP1, NLRP12, SIRPB2, BST1, IL17RA,
GAPT, PYGL, GCA, NFAM1, CFP, ARHGAP9, FGR, SELL, ALOX5AP, JAML, ARHGAP30, FCER1G, C19orf38, BIN2, MNDA, CDA, ABTB1, GMFG, SPI1, GLT1D1, VSIR, FRAT2, RFLNB, DPEP2, CLEC4E

Gene list: Whole Blood Male 20-29
